Gene set: PMC7188184-ciaa462 Suppl Supplymentary materials.docx-0-MAP2K7 MAP2K7
Species: Homo sapiens
Database: Enrichr library Rummagene kinases
Study: PMC7188184
Set type: gene sets mined from supplementary tables of open-access papers
Resource: https://rummagene.com/

Genes (15):
MAPK8 MCL1 MRPL13 MYT1 NAIP NBAS NDUFA2 NDUFS1 NFATC1 NFATC2 NFATC4 NMI NOD1 NPC1 PARP1
